Structure: hindlimb dermis
Species: Mus musculus
Database: Alliance of Genome Resources curated wild-type expression
Identifier: EMAPA:32619
Parent terms: is a hindlimb skin; part of limb dermis
Child terms with annotated genes: lower leg dermis (1); foot dermis (6)
Aspect: anatomical structure

Genes expressed here (2):
- Crabp1 (cellular retinoic acid binding protein I): (TS22, RNA in situ) PMID:2556642
- Hspg2 (perlecan (heparan sulfate proteoglycan 2)): (TS25, RNA in situ) PMID:9337134

Further genes annotated to more specific terms (7):
Pde8b, Notch1, Col1a1, Prr5l, Fgf10, Fzd6, Hoxa13
